channel regulator activity
Gallus gallus, Gene Ontology annotations

Binds to and modulates the activity of a channel. A channel catalyzes energy-independent facilitated diffusion, mediated by passage of a solute through a transmembrane aqueous pore or channel.

Identifier: GO:0016247
Parent terms: is a transporter regulator activity
Child terms with annotated genes: channel inhibitor activity (24); channel activator activity (10); ion channel regulator activity (96)
Aspect: molecular function
Evidence codes: IBA biological aspect of ancestor; IEA electronic annotation

Genes annotated directly (2):
- A0A8V0YXB0: enables, IEA
- SNF8 (SNF8, ESCRT-II complex subunit): enables, IEA

Genes annotated directly: enables, IBA (5):
- CACNG3 (calcium voltage-gated channel auxiliary subunit gamma 3)
- FAM155B (family with sequence similarity 155 member B)
- A0A8V0YQG7
- CACNG4 (calcium voltage-gated channel auxiliary subunit gamma 4)
- CACNG2 (calcium voltage-gated channel auxiliary subunit gamma 2)

Further genes annotated to more specific terms (100):
A0A8V0YDX3, A0A8V0ZX85, A0A8V1A1B4, ACTN2, AKAP9, ANO9, ARFGAP2, ARPP19, ATP2A2, ATP2A3, BCL2, BSND, CABP1, CABP2, CABP4, CACHD1, CACNB4, CACNG1, CALM1, CAV1, CAV3, CFTR, CHRNA7, COMMD1, DLG1,
DPP10, ENSA, FGF12, FGF13, FHL1, FXYD6, GPD1L, GRM3, GRM7, ITPR1, KCNAB1, KCNAB2, KCNB1, KCNB2, KCNE1, KCNE2, KCNE3, KCNE4, KCNE5, KCNF1, KCNG1, KCNG2, KCNG3, KCNG4, KCNIP2,
KCNIP3, KCNIP4, KCNMB1, KCNMB2, KCNMB4, KCNS1, KCNS2, KCNS3, KCNV2, LAMP1, LAMP2, LOC107055327, LRRC26, LRRC52, LRRC55, NEDD4, NEDD4L, PACSIN3, PCSK9, PRKCB, PTPN3, RASA3, REM1, RRAD, SCN1B,
SCN3B, SCN4B, SGK1, SGK3, SLC30A1, SLC9A3R1, SMDT1, SNTA1, SPINK5, STAC, STIM1, STIM2, STK39, STOM, STOML1, STX1A, TMC7, TMEM168, TMPRSS3, TSPAN13, WNK1, WNK2, WNK4, YWHAE, YWHAH
